# ACVR2A

Organism: Homo sapiens
Source: Harmonizome dataset KEA Substrates of Kinases
Set type: kinase
Association: substrate-kinase associations from low-throughput or high-throughput phosphoproteomics data
Measurement: association by data aggregation

activin A receptor, type IIA. This gene encodes a receptor that mediates the functions of activins, which are members of the transforming growth factor-beta (TGF-beta) superfamily involved in diverse biological processes. The encoded protein is a transmembrane serine-threonine kinase receptor which mediates signaling by forming heterodimeric complexes with various combinations of type I and type II receptors and ligands in a cell-specific manner. The encoded type II receptor is primarily involved in ligand-binding and includes an extracellular ligand-binding domain, a transmembrane domain and a cytoplasmic serine-threonine kinase domain. This gene may be associated with susceptibility to preeclampsia, a pregnancy-related disease which can result in maternal and fetal morbidity and mortality. Alternative splicing results in multiple transcript variants of this gene. [provided by RefSeq, Jun 2013] (NCBI Entrez Gene Database, 92)

Genes (1):
DYNLT4

Link: http://www.ncbi.nlm.nih.gov/gene/92
